# mice-nude

Organism: Homo sapiens
Source: Harmonizome dataset Phosphosite Textmining Biological Term Annotations
Set type: biological term
Association: protein-biological term associations by occurrence of biological term in abstracts of publications describing phosphosite on protein
Measurement: association by text-mining

Genes (141):
- MAPK3 (mitogen-activated protein kinase 3)
- CAV1 (caveolin 1)
- BCR (BCR activator of RhoGEF and GTPase)
- PAK4 (p21 (RAC1) activated kinase 4)
- STAT5B (signal transducer and activator of transcription 5B)
- PELP1 (proline, glutamate and leucine rich protein 1)
- ARHGAP5 (Rho GTPase activating protein 5)
- CDKN1B (cyclin dependent kinase inhibitor 1B)
- ERBB2 (erb-b2 receptor tyrosine kinase 2)
- LIMK2 (LIM domain kinase 2)
- NDEL1 (nudE neurodevelopment protein 1 like 1)
- TOP2A (DNA topoisomerase II alpha)
- LGALS3 (galectin 3)
- EIF2AK2 (eukaryotic translation initiation factor 2 alpha kinase 2)
- PDPK1 (3-phosphoinositide dependent protein kinase 1)
- NUAK1 (NUAK family kinase 1)
- FLT4 (fms related receptor tyrosine kinase 4)
- PRKCB (protein kinase C beta)
- STYK1 (STY kinase 1)
- GAB1 (GRB2 associated binding protein 1)
- COPS6 (COP9 signalosome subunit 6)
- PEA15 (proliferation and apoptosis adaptor protein 15)
- H2AX (H2A.X variant histone)
- PRKCD (protein kinase C delta)
- BCAR1 (BCAR1 scaffold protein, Cas family member)
- RELA (RELA proto-oncogene, NF-kB subunit)
- STAT1 (signal transducer and activator of transcription 1)
- WASL (WASP like actin nucleation promoting factor)
- NDRG1 (N-myc downstream regulated 1)
- IKBKG (inhibitor of nuclear factor kappa B kinase regulatory subunit gamma)
- EIF2S1 (eukaryotic translation initiation factor 2 subunit alpha)
- CSF2RB (colony stimulating factor 2 receptor subunit beta)
- PKM (pyruvate kinase M1/2)
- TCF7L2 (transcription factor 7 like 2)
- EZR (ezrin)
- FOXO3 (forkhead box O3)
- ATM (ATM serine/threonine kinase)
- CHEK1 (checkpoint kinase 1)
- MUC1 (mucin 1, cell surface associated)
- FOXO1 (forkhead box O1)
- BAD (BCL2 associated agonist of cell death)
- GSTP1 (glutathione S-transferase pi 1)
- AKT1 (AKT serine/threonine kinase 1)
- TP53 (tumor protein p53)
- ARHGEF7 (Rho guanine nucleotide exchange factor 7)
- FADD (Fas associated via death domain)
- BANP (BTG3 associated nuclear protein)
- SSTR2 (somatostatin receptor 2)
- RB1 (RB transcriptional corepressor 1)
- MAPK8 (mitogen-activated protein kinase 8)
- WWOX (WW domain containing oxidoreductase)
- PDHA1 (pyruvate dehydrogenase E1 subunit alpha 1)
- STAT3 (signal transducer and activator of transcription 3)
- KDR (kinase insert domain receptor)
- BLK (BLK proto-oncogene, Src family tyrosine kinase)
- CDKN1C (cyclin dependent kinase inhibitor 1C)
- PRKACA (protein kinase cAMP-activated catalytic subunit alpha)
- TSC2 (TSC complex subunit 2)
- JAK2 (Janus kinase 2)
- PTK2 (protein tyrosine kinase 2)
- NR4A1 (nuclear receptor subfamily 4 group A member 1)
- MYC (MYC proto-oncogene, bHLH transcription factor)
- GSK3B (glycogen synthase kinase 3 beta)
- PAG1 (phosphoprotein membrane anchor with glycosphingolipid microdomains 1)
- DNM2 (dynamin 2)
- TACC3 (transforming acidic coiled-coil containing protein 3)
- ZAP70 (zeta chain of T cell receptor associated protein kinase 70)
- WBP2 (WW domain binding protein 2)
- JUN (Jun proto-oncogene, AP-1 transcription factor subunit)
- H3C1 (H3 clustered histone 1)
- RAF1 (Raf-1 proto-oncogene, serine/threonine kinase)
- AR (androgen receptor)
- PTPN12 (protein tyrosine phosphatase non-receptor type 12)
- CHUK (component of inhibitor of nuclear factor kappa B kinase complex)
- NFATC2 (nuclear factor of activated T cells 2)
- RARA (retinoic acid receptor alpha)
- PLK1 (polo like kinase 1)
- ORC2 (origin recognition complex subunit 2)
- PTEN (phosphatase and tensin homolog)
- TNIK (TRAF2 and NCK interacting kinase)
- MAP2K1 (mitogen-activated protein kinase kinase 1)
- ELK1 (ETS transcription factor ELK1)
- ESR1 (estrogen receptor 1)
- RPS6KA1 (ribosomal protein S6 kinase A1)
- STAT5A (signal transducer and activator of transcription 5A)
- WEE1 (WEE1 G2 checkpoint kinase)
- MAPKAPK2 (MAPK activated protein kinase 2)
- GYS1 (glycogen synthase 1)
- SQSTM1 (sequestosome 1)
- CDK1 (cyclin dependent kinase 1)
- PIK3R1 (phosphoinositide-3-kinase regulatory subunit 1)
- RPS6 (ribosomal protein S6)
- EIF4EBP1 (eukaryotic translation initiation factor 4E binding protein 1)
- MET (MET proto-oncogene, receptor tyrosine kinase)
- PLA2G4A (phospholipase A2 group IVA)
- CDC25C (cell division cycle 25C)
- IGF1R (insulin like growth factor 1 receptor)
- PREX1 (phosphatidylinositol-3,4,5-trisphosphate dependent Rac exchange factor 1)
- MAPK9 (mitogen-activated protein kinase 9)
- AKT1S1 (AKT1 substrate 1)
- PLCG1 (phospholipase C gamma 1)
- MDM2 (MDM2 proto-oncogene)
- SMAD1 (SMAD family member 1)
- PTPN11 (protein tyrosine phosphatase non-receptor type 11)
- RPS6KB1 (ribosomal protein S6 kinase B1)
- EGFR (epidermal growth factor receptor)
- STMN1 (stathmin 1)
- HBEGF (heparin binding EGF like growth factor)
- ERBB3 (erb-b2 receptor tyrosine kinase 3)
- LATS2 (large tumor suppressor kinase 2)
- RALB (RAS like proto-oncogene B)
- SMC1A (structural maintenance of chromosomes 1A)
- PPP1R1C (protein phosphatase 1 regulatory inhibitor subunit 1C)
- SRC (SRC proto-oncogene, non-receptor tyrosine kinase)
- PXN (paxillin)
- MAPK1 (mitogen-activated protein kinase 1)
- PDK1 (pyruvate dehydrogenase kinase 1)
- AURKA (aurora kinase A)
- URI1 (URI1 prefoldin like chaperone)
- CDK5 (cyclin dependent kinase 5)
- SYK (spleen associated tyrosine kinase)
- KAT7 (lysine acetyltransferase 7)
- MAP3K5 (mitogen-activated protein kinase kinase kinase 5)
- EPOR (erythropoietin receptor)
- KRAS (KRas proto-oncogene, GTPase)
- VIM (vimentin)
- BCL2 (BCL2 apoptosis regulator)
- CTNNB1 (catenin beta 1)
- GSK3A (glycogen synthase kinase 3 alpha)
- NCOA3 (nuclear receptor coactivator 3)
- ATF2 (activating transcription factor 2)
- HSPB1 (heat shock protein family B (small) member 1)
- PRKDC (protein kinase, DNA-activated, catalytic subunit)
- LDHA (lactate dehydrogenase A)
- MTOR (mechanistic target of rapamycin kinase)
- CARD9 (caspase recruitment domain family member 9)
- FLT1 (fms related receptor tyrosine kinase 1)
- MAPK14 (mitogen-activated protein kinase 14)
- BIK (BCL2 interacting killer)
- IKBKB (inhibitor of nuclear factor kappa B kinase subunit beta)
- STK4 (serine/threonine kinase 4)
